# response to unfolded protein

Organism: Homo sapiens
Source: miEAA, miRPathDB GO Biological process mature

microRNAs (39):
- hsa-let-7a-5p
- hsa-let-7c-5p
- hsa-miR-1297
- hsa-miR-140-5p
- hsa-miR-142-3p
- hsa-miR-15a-5p
- hsa-miR-15b-5p
- hsa-miR-16-5p
- hsa-miR-195-5p
- hsa-miR-199a-5p
- hsa-miR-200c-3p
- hsa-miR-206
- hsa-miR-214-3p
- hsa-miR-221-3p
- hsa-miR-222-3p
- hsa-miR-23a-3p
- hsa-miR-25-3p
- hsa-miR-26b-5p
- hsa-miR-298
- hsa-miR-29a-3p
- hsa-miR-29b-3p
- hsa-miR-29c-3p
- hsa-miR-320c
- hsa-miR-361-5p
- hsa-miR-3664-3p
- hsa-miR-424-5p
- hsa-miR-429
- hsa-miR-4465
- hsa-miR-448
- hsa-miR-494-3p
- hsa-miR-497-5p
- hsa-miR-503-5p
- hsa-miR-6090
- hsa-miR-625-3p
- hsa-miR-646
- hsa-miR-6732-5p
- hsa-miR-6838-5p
- hsa-miR-892b
- hsa-miR-95-3p
